Compound: Tegaserod maleate
Species: Homo sapiens
Database: DSigDB
Evidence: PubChem bioassay activity

Targets (29):
- TNFRSF10B (TNF receptor superfamily member 10b)
- TDP1 (tyrosyl-DNA phosphodiesterase 1): Potency 2.5929 uM; Potency 2.9093 uM
- MITF (melanocyte inducing transcription factor)
- IDH1 (isocitrate dehydrogenase (NADP(+)) 1): Potency 2.9093 uM
- HIF1A (hypoxia inducible factor 1 subunit alpha)
- AHR (aryl hydrocarbon receptor)
- EPAS1 (endothelial PAS domain protein 1)
- PTGER2 (prostaglandin E receptor 2)
- PREPL (prolyl endopeptidase like)
- MC4R (melanocortin 4 receptor)
- RAD52 (RAD52 DNA repair protein): AC50_uM 16.72 uM
- MAP4K2 (mitogen-activated protein kinase kinase kinase kinase 2)
- SLC6A3 (solute carrier family 6 member 3)
- KCNK9 (potassium two pore domain channel subfamily K member 9)
- MRGPRX1 (MAS related GPR family member X1)
- ATXN2 (ataxin 2): Potency 17.7828 uM
- UBE2N (ubiquitin conjugating enzyme E2 N): IC50 8.199 uM; IC50 12.501 uM
- MDM2 (MDM2 proto-oncogene)
- CCR6 (C-C motif chemokine receptor 6)
- KCNQ1 (potassium voltage-gated channel subfamily Q member 1)
- OPRM1 (opioid receptor mu 1)
- OPRD1 (opioid receptor delta 1)
- PLA2G3 (phospholipase A2 group III)
- MLLT3 (MLLT3 super elongation complex subunit)
- ADRB2 (adrenoceptor beta 2)
- APLNR (apelin receptor)
- MDM4 (MDM4 regulator of p53)
- APAF1 (apoptotic peptidase activating factor 1)
- PAX8 (paired box 8): AC50_uM 12.41 uM
